Organism: Homo sapiens
Source: Harmonizome dataset GeneSigDB Published Gene Signatures
Set type: PubMedID
Association: gene-PubMedID associations by PubMedID of publication reporting gene signature
Measurement: association by data aggregation

Genes (59):
FABP4, CST4, KRT5, MSX1, STAR, PTGS1, PRKCI, PLS3, PRSS1, PLTP, SERPINA3, PCP4, PFKM, RGS2, TFF3, WT1, S100A1, IGKC, LHX1, SMARCD3, DLK1, CKB, GPNMB, HGD, SFN,
SST, FOLR1, NPR1, LTF, STC1, APOE, CXCL8, IGFBP2, HOXB5, DPYSL3, GAS6, PTMS, TNNT1, CRABP2, HBA2, PIK3R1, IGF2, IGHG3, S100P, C7, MMP7, KLK7, PLA2G4A, UQCRH, LAMB1,
MAL, MMP12, ESR1, LY6E, MT1G, MSLN, ID3, APOA1, KLK6

Gene set: 15788657-Table3
Study: PMID:15788657
Link: http://genesigdb.org/genesigdb/signaturedetail.jsp?signatureId=15788657-Table3
